Ig 2
Homo sapiens, Enrichr library Pfam Domains 2019

Set type: genes whose proteins contain a domain or belong to a family
Resource: https://pfam.xfam.org/

Genes (75):
FCRL6, KIRREL3, PSG5, IGSF9B, CD244, MALT1, CEACAM16, SIGLEC14, LILRB3, SEMA7A, VSIG10L, FCGR2B, BCAM, LILRA1, LILRB4, PSG8, FCGR1BP, CEACAM5, PSG2, CD48, CLMP, GP6, PSG7, LILRA4, FCRL3,
LILRA6, LILRA3, IL1R1, NEO1, FCGR3A, CD86, FCRL2, FCRL1, FCGR2A, FCRL5, CEACAM6, PSG3, PECAM1, IL36R, IL1RAPL2, A1BG, SIGLEC1, FCGR1A, IGSF1, PSG4, SIGLEC7, FCRLA, LILRB5, FCER1A, TARM1,
CEACAM1, LILRA2, LAIR2, CEACAM8, MERTK, PSG6, FCGR2C, FCRL4, FCGR3B, LILRB2, LILRB1, OSCAR, LAIR1, CD22, VSTM1, PSG9, LILRA5, ICAM5, HSPG2, IL18RAP, SIGLEC10, FCRLB, AGER, PSG11, PSG1
